# ABprpppa

Organism: Caenorhabditis elegans
Source: WormBase anatomy annotations

embryonic cell

Genes expressed here (5):
- egl-18 (Putative transcription factor egl-18): WBPaper00004833
- elt-6 (Transcription factor elt-6): WBPaper00040986; WBPaper00004833
- hcp-3 (Histone H3-like centromeric protein hcp-3): uncertain, WBPaper00005281
- hlh-2 (Helix-loop-helix protein hlh-2): WBPaper00002826
- ten-1 (EGF-like domain-containing protein;Teneurin-1;Tox-GHH domain-containing protein): WBPaper00025239

Genes expressed here: WBPaper00040986 (29):
nfyb-1, hmg-1.2, aptf-4, lir-2, F16B12.6, ceh-43, pes-1, sdz-38, tbx-11, die-1, hnd-1, isw-1, tlp-1, lin-13, T22C8.3, nhr-2, sup-37, nob-1, mml-1, B0310.2, mep-1, swsn-7, lsy-27, sdc-2, attf-2,
egl-27, ZK185.1, dsl-1, ceh-36

Identifier: WBbt:0005943
Parent terms: is a embryonic cell
